TG(20:4(5Z,8Z,11Z,14Z)/18:1(11Z)/18:3(9Z,12Z,15Z))
Homo sapiens, Harmonizome dataset HMDB Metabolites of Enzymes

Link: http://www.hmdb.ca/metabolites/HMDB54115
Set type: metabolite
Association: protein-metabolite associations by manual literature curation
Measurement: association by literature curation

Genes (34):
- APOA1 (apolipoprotein A1)
- APOA4 (apolipoprotein A4)
- APOA5 (apolipoprotein A5)
- APOB (apolipoprotein B)
- APOC3 (apolipoprotein C3)
- APOE (apolipoprotein E)
- CD36 (CD36 molecule (CD36 blood group))
- CEL (carboxyl ester lipase)
- CES1 (carboxylesterase 1)
- CETP (cholesteryl ester transfer protein)
- CPT1A (carnitine palmitoyltransferase 1A)
- CPT1B (carnitine palmitoyltransferase 1B)
- CPT2 (carnitine palmitoyltransferase 2)
- DGAT1 (diacylglycerol O-acyltransferase 1)
- DGAT2 (diacylglycerol O-acyltransferase 2)
- LIPA (lipase A, lysosomal acid type)
- LIPC (lipase C, hepatic type)
- LIPE (lipase E, hormone sensitive type)
- LIPF (lipase F, gastric type)
- LIPG (lipase G, endothelial type)
- LPL (lipoprotein lipase)
- MGLL (monoglyceride lipase)
- MOGAT1 (monoacylglycerol O-acyltransferase 1)
- MOGAT2 (monoacylglycerol O-acyltransferase 2)
- MOGAT3 (monoacylglycerol O-acyltransferase 3)
- MTTP (microsomal triglyceride transfer protein)
- P4HB (prolyl 4-hydroxylase subunit beta)
- PLB1 (phospholipase B1)
- PNLIP (pancreatic lipase)
- PNLIPRP1 (pancreatic lipase related protein 1)
- PNLIPRP2 (pancreatic lipase related protein 2 (gene/pseudogene))
- PNPLA3 (patatin like domain 3, 1-acylglycerol-3-phosphate O-acyltransferase)
- PNPLA4 (patatin like domain 4, phospholipase and triacylglycerol lipase)
- SLC27A1 (solute carrier family 27 member 1)
